# cardiac muscle tissue development (GO:0048738)

Organism: Danio rerio
Source: FishEnrichr library GO Biological Process GeneRIF Predicted zscore
Set type: genes predicted for the term from their co-expression with genes already linked to it

Genes (93):
- tgfb3 (transforming growth factor, beta 3)
- tbx20 (T-box transcription factor 20)
- rbm24a (RNA binding motif protein 24a)
- trim63a (tripartite motif containing 63a)
- socs3a (suppressor of cytokine signaling 3a)
- gas6 (growth arrest specific 6)
- foxc1b (forkhead box C1b)
- slit3 (slit homolog 3 (Drosophila))
- kcnh6a (potassium voltage-gated channel subfamily H member 6a)
- avpr1aa (arginine vasopressin receptor 1Aa)
- msrb3 (methionine sulfoxide reductase B3)
- myo1cb (myosin Ic, paralog b)
- popdc1 (popeye domain cAMP effector 1)
- heg1 (heart development protein with EGF like domains 1)
- cav1 (caveolin 1)
- tbx5a (T-box transcription factor 5a)
- naca (nascent polypeptide associated complex subunit alpha)
- fgfrl1a (fibroblast growth factor receptor like 1a)
- smyd1b (SET and MYND domain containing 1b)
- frem1b (Fras1 related extracellular matrix 1b)
- notch1b (notch receptor 1b)
- ppp2r3a (protein phosphatase 2, regulatory subunit B'', alpha)
- alcama (activated leukocyte cell adhesion molecule a)
- fgf3 (fibroblast growth factor 3)
- akt2 (AKT serine/threonine kinase 2)
- myh10 (myosin, heavy chain 10, non-muscle)
- kank3 (KN motif and ankyrin repeat domains 3)
- dtnba (dystrobrevin, beta a)
- zeb1b (zinc finger E-box binding homeobox 1b)
- unc45b (unc-45 myosin chaperone B)
- hspg2 (heparan sulfate proteoglycan 2)
- mical2a (microtubule associated monooxygenase, calponin and LIM domain containing 2a)
- gata5 (GATA binding protein 5)
- popdc2 (popeye domain cAMP effector 2)
- creb3l2 (cAMP responsive element binding protein 3 like 2)
- fbn3 (fibrillin 3)
- mef2ca (myocyte enhancer factor 2ca)
- nkx2-5 (NK2 homeobox 5)
- eng (endoglin)
- spry4 (sprouty homolog 4 (Drosophila))
- cav3 (caveolin 3)
- tpm4a (tropomyosin 4a)
- cap2 (cyclase associated actin cytoskeleton regulatory protein 2)
- col18a1a (collagen type XVIII alpha 1 chain a)
- smad1 (SMAD family member 1)
- ism1 (isthmin 1)
- jam3b (junctional adhesion molecule 3b)
- mcamb (melanoma cell adhesion molecule b)
- tgfb2 (transforming growth factor, beta 2)
- trpv4 (transient receptor potential cation channel, subfamily V, member 4)
- uqcrb (ubiquinol-cytochrome c reductase binding protein)
- lamb1a (laminin subunit beta 1a)
- yap1 (Yes1 associated transcriptional regulator)
- aqp8a.1 (aquaporin 8a, tandem duplicate 1)
- vclb (vinculin b)
- actc2 (actin, alpha, cardiac muscle 2)
- ednraa (endothelin receptor type Aa)
- gapdh (glyceraldehyde-3-phosphate dehydrogenase)
- nppb (natriuretic peptide B)
- rnf207b (ring finger protein 207b)
- vdac2 (voltage-dependent anion channel 2)
- igf2bp1 (insulin like growth factor 2 mRNA binding protein 1)
- foxc1a (forkhead box C1a)
- hspb11 (heat shock protein, alpha-crystallin-related, b11)
- cdon (cell adhesion associated, oncogene regulated)
- meis1b (Meis homeobox 1 b)
- mustn1b (musculoskeletal, embryonic nuclear protein 1b)
- nppa (natriuretic peptide A)
- itgb1a (integrin subunit beta 1a)
- mmp15b (matrix metallopeptidase 15b)
- amotl2a (angiomotin like 2a)
- ldb3a (LIM domain binding 3a)
- inppl1a (inositol polyphosphate phosphatase like 1a)
- lrrc39 (leucine rich repeat containing 39)
- vgll4b (vestigial-like family member 4b)
- fzd2 (frizzled class receptor 2)
- tnnt2a (troponin T type 2a (cardiac))
- cdh2 (cadherin 2, type 1, N-cadherin (neuronal))
- dusp6 (dual specificity phosphatase 6)
- myo18aa (myosin XVIIIAa)
- cdh5 (cadherin 5)
- myo18ab (myosin XVIIIA b)
- rock2a (rho-associated, coiled-coil containing protein kinase 2a)
- foxo4 (forkhead box O4)
- actn2b (actinin, alpha 2b)
- macf1a (microtubule actin crosslinking factor 1a)
- bmp10 (bone morphogenetic protein 10)
- il6st (interleukin 6 cytokine family signal transduce)
- plod1a (procollagen-lysine, 2-oxoglutarate 5-dioxygenase 1a)
- kdr (kinase insert domain receptor (a type III receptor tyrosine kinase))
- gata6 (GATA binding protein 6)
- hspb7 (heat shock protein family B (small) member 7)
- pgk1 (phosphoglycerate kinase 1)
